Organism: Rattus norvegicus
Source: Gene Ontology annotations
Aspect: molecular function
Evidence codes: IBA biological aspect of ancestor; IDA direct assay; IEA electronic annotation; ISO sequence orthology; TAS traceable author statement

Genes annotated directly (12):
- Pitpnm2 (phosphatidylinositol transfer protein, membrane-associated 2): enables, IEA; ISO
- Apoa2 (apolipoprotein A2): enables, ISO
- Apoe (apolipoprotein E): enables, IDA PMID:12482838; IDA PMID:2492020; IEA; ISO
- Abca12 (ATP binding cassette subfamily A member 12): enables, IBA; IEA; ISO
- Apom (apolipoprotein M): enables, IBA; ISO
- Npc2 (NPC intracellular cholesterol transporter 2): enables, IEA; ISO
- Apoc3 (apolipoprotein C3): enables, TAS PMID:3020028
- Gm2a (ganglioside GM2 activator): enables, IDA PMID:8948454; IBA
- Atp8b1 (ATPase phospholipid transporting 8B1): enables, ISO
- Mttp (microsomal triglyceride transfer protein): enables, IDA PMID:15383310; IEA; ISO
- Apoa1 (apolipoprotein A1): enables, ISO
- Scarb1 (scavenger receptor class B, member 1): enables, TAS PMID:10026214; TAS PMID:12016218; TAS PMID:12746305; TAS PMID:9177301; 1 more

Genes annotated directly: enables, IEA (5):
Abca1, Abca4, Apob, Npc1, Npc1l1

Genes annotated directly: enables, IBA (10):
- Abca14 (ATP-binding cassette, subfamily A (ABC1), member 14)
- Abca15 (ATP-binding cassette, subfamily A (ABC1), member 15)
- Abca16 (ATP-binding cassette, subfamily A (ABC1), member 16)
- Abca17 (ATP-binding cassette, subfamily A (ABC1), member 17)
- Abca2 (ATP binding cassette subfamily A member 2)
- Abca3 (ATP binding cassette subfamily A member 3)
- Abca5 (ATP binding cassette subfamily A member 5)
- Abca6 (ATP binding cassette subfamily A member 6)
- Abca8a (ATP-binding cassette, subfamily A (ABC1), member 8a)
- Abca9 (ATP binding cassette subfamily A member 9)

Further genes annotated to more specific terms (111):
- Abca7 (ATP binding cassette subfamily A member 7)
- Abcb1a (ATP binding cassette subfamily B member 1A)
- Abcb1b (ATP-binding cassette, sub-family B member 1B)
- Abcb4 (ATP binding cassette subfamily B member 4)
- Abcg1 (ATP binding cassette subfamily G member 1)
- Abcg5 (ATP binding cassette subfamily G member 5)
- Abcg8 (ATP binding cassette subfamily G member 8)
- Ano3 (anoctamin 3)
- Ano4 (anoctamin 4)
- Ano6 (anoctamin 6)
- Ano7 (anoctamin 7)
- Ano9 (anoctamin 9)
- Apoa4 (apolipoprotein A4)
- Apoa5 (apolipoprotein A5)
- Arv1 (ARV1 fatty acid homeostasis modulator)
- Atg2a (autophagy related 2A)
- Atg2b (autophagy related 2B)
- Atg9a (autophagy related 9A)
- Atg9b (autophagy related 9B)
- Atp10a (ATPase phospholipid transporting 10A (putative))
- Atp10b (ATPase phospholipid transporting 10B)
- Atp10d (ATPase phospholipid transporting 10D (putative))
- Atp11a (ATPase phospholipid transporting 11A)
- Atp11b (ATPase phospholipid transporting 11B (putative))
- Atp11c (ATPase phospholipid transporting 11C)
- Atp8a1 (ATPase phospholipid transporting 8A1)
- Atp8a2 (ATPase phospholipid transporting 8A2)
- Atp8b2 (ATPase phospholipid transporting 8B2)
- Atp8b3 (ATPase phospholipid transporting 8B3)
- Atp8b4 (ATPase phospholipid transporting 8B4 (putative))
- Atp8b5 (ATPase, class I, type 8B, member 5)
- Atp9a (ATPase phospholipid transporting 9A)
- Atp9b (ATPase phospholipid transporting 9B)
- Bltp3b
- C2cd2l (C2CD2-like)
- Cdc50a (cell division cycle 50 P4-ATPase accessory subunit A)
- Cdc50b (cell division cycle 50 P4-ATPase accessory subunit B)
- Cert1 (ceramide transporter 1)
- Cidea (cell death-inducing DFFA-like effector a)
- Cideb (cell death-inducing DFFA-like effector b)
- Cidec (cell death-inducing DFFA-like effector c)
- Clptm1l (CLPTM1-like)
- Cptp (ceramide-1-phosphate transfer protein)
- ENSRNOG00000064148
- Esyt1 (extended synaptotagmin 1)
- Fabp1 (fatty acid binding protein 1)
- Gltp (glycolipid transfer protein)
- Gltpd2 (glycolipid transfer protein domain containing 2)
- Gramd1a (GRAM domain containing 1A)
- Gramd1b (GRAM domain containing 1B)
- Gramd1c (GRAM domain containing 1C)
- Mfsd2a (MFSD2 lysolipid transporter A, lysophospholipid)
- Nme4 (NME/NM23 nucleoside diphosphate kinase 4)
- Osbp (oxysterol binding protein)
- Osbpl10 (oxysterol binding protein-like 10)
- Osbpl11 (oxysterol binding protein-like 11)
- Osbpl2 (oxysterol binding protein-like 2)
- Osbpl3 (oxysterol binding protein-like 3)
- Osbpl5 (oxysterol binding protein-like 5)
- Osbpl6 (oxysterol binding protein-like 6)
- Osbpl7 (oxysterol binding protein-like 7)
- Osbpl8 (oxysterol binding protein-like 8)
- Osbpl9 (oxysterol binding protein-like 9)
- Pctp (phosphatidylcholine transfer protein)
- Pdzd8 (PDZ domain containing 8)
- Pheta1 (PH domain containing endocytic trafficking adaptor 1)
- Pheta2 (PH domain containing endocytic trafficking adaptor 2)
- Pitpna (phosphatidylinositol transfer protein, alpha)
- Pitpnb (phosphatidylinositol transfer protein, beta)
- Pitpnc1 (phosphatidylinositol transfer protein, cytoplasmic 1)
- Pitpnm1 (phosphatidylinositol transfer protein, membrane-associated 1)
- Pitpnm3 (PITPNM family member 3)
- Plekha8 (pleckstrin homology domain containing A8)
- Plscr1 (phospholipid scramblase 1)
- Plscr1l1 (phospholipid scramblase 1 like 1)
- Plscr2 (phospholipid scramblase 2)
- Plscr3 (phospholipid scramblase 3)
- Plscr4 (phospholipid scramblase 4)
- Plscr5 (phospholipid scramblase family, member 5)
- Pltp (phospholipid transfer protein)
- Prelid3a (PRELI domain containing 3A)
- Prelid3b (PRELI domain containing 3B)
- Psap (prosaposin)
- Ptch1 (patched 1)
- Rab11fip3 (RAB11 family interacting protein 3)
- Rft1 (RFT1 glycolipid translocator homolog)
- Scp2
- Serinc2 (serine incorporator 2)
- Serinc3 (serine incorporator 3)
- Serinc5 (serine incorporator 5)
- Star (steroidogenic acute regulatory protein)
- Stard3
- Stard3nl (STARD3 N-terminal like)
- Stard4
- Stard5
- Stard7
- Tmem41b (transmembrane protein 41B)
- Tmem63b (transmembrane protein 63B)
- Tnfaip8l3 (TNF alpha induced protein 8 like 3)
- Triap1 (TP53 regulated inhibitor of apoptosis 1)
- Tspo (translocator protein)
- Ttpa (alpha tocopherol transfer protein)
- Vat1 (vesicle amine transport 1)
- Vdac2 (voltage-dependent anion channel 2)
- Vmp1 (vacuole membrane protein 1)
- Vps13a (vacuolar protein sorting 13 homolog A)
- Vps13c (vacuolar protein sorting 13 homolog C)
- Vps13d (vacuolar protein sorting 13 homolog D)
- Xkr4 (XK related 4)
- Xkr8 (XK related 8)
- Xkr9 (XK related 9)

GO term: lipid carrier activity
Directly binding to a specific lipid and delivering it either to an acceptor molecule or to a specific location.
Identifier: GO:0005319
Parent terms: is a molecular carrier activity
Child terms with annotated genes: lipid transfer activity (74); intramembrane lipid carrier activity (60); lipid chaperone activity (2)
